Organism: Nakaseomyces glabratus CBS 138
Source: Gene Ontology annotations
Aspect: biological process
Evidence codes: IEA electronic annotation

Genes annotated directly (1):
- CAGL0D05808g: acts upstream of or within, IEA

GO term: vacuole fission
The division of a vacuole within a cell to form two or more separate vacuoles.
Identifier: GO:0140572
Parent terms: is a organelle fission
